DDR1 (Homo sapiens): relations recorded in curated interaction databases

DDR1 interacts with ACO1 (IntAct) [PMID 22057045]; ACOX3 (BioGRID) [PMID 36736316]; ACVR2B (BioGRID) [PMID 33961781]; AHNAK2 (IntAct/BioGRID) [PMID 35384245]; AIP (IntAct/BioGRID) [PMID 35384245]; APOA1 (IntAct) [PMID 33845483]; BASP1 (IntAct) [PMID 22057045]; BCR (IntAct/BioGRID) [PMID 33961781, 35384245]; BEND5 (IntAct/HPRD) [PMID 16169070]; BRD2 (IntAct) [PMID 22057045]; BRD3 (IntAct) [PMID 22057045]; C16orf54 (BioGRID) [PMID 33961781]; CACYBP (IntAct/BioGRID) [PMID 35384245]; CALD1 (IntAct) [PMID 22057045]; CD83 (BioGRID) [PMID 33961781]; CDC37 (IntAct/BioGRID) [PMID 22057045, 24189400, 33961781, 35384245]; CDCA3 (IntAct/BioGRID) [PMID 35384245]; CDH1 (BioGRID) [PMID 20432435]; CDH2 (BioGRID) [PMID 20432435]; CEACAM21 (BioGRID) [PMID 33961781]; CHORDC1 (IntAct/BioGRID) [PMID 35384245]; CLDND1 (BioGRID) [PMID 33961781]; CLU (BioGRID) [PMID 36736316]; COL11A1 (HPRD) [PMID 9659900]; COL2A1 (HPRD) [PMID 9659900].
DDR1 interacts with COL3A1 (IntAct/DIP/HPRD) [PMID 9659900, 22483115]; COL5A2 (HPRD) [PMID 9659900]; CRK (IntAct) [PMID 22057045]; CS (IntAct) [PMID 22057045]; CSK (IntAct) [PMID 22057045]; CSNK1G2 (BioGRID) [PMID 33961781]; DCTN1 (IntAct) [PMID 22057045]; DDR2 (IntAct/BioGRID) [PMID 33961781, 35384245]; DDX27 (IntAct/BioGRID) [PMID 35384245]; DLK1 (BioGRID) [PMID 33961781]; DLL1 (BioGRID) [PMID 33961781]; DRG2 (BioGRID) [PMID 21398698]; EFNB1 (BioGRID) [PMID 33961781]; EPHA2 (IntAct/BioGRID) [PMID 22057045, 33961781]; ERBB2 (BioGRID) [PMID 30898150]; ERBB3 (BioGRID) [PMID 35831314]; EVA1B (BioGRID) [PMID 33961781]; EZR (IntAct) [PMID 22057045]; FAM171A1 (IntAct/BioGRID) [PMID 35384245]; FDPS (IntAct) [PMID 22057045]; FFAR1 (BioGRID) [PMID 33961781]; FLNC (IntAct) [PMID 22057045]; FLOT2 (IntAct/BioGRID) [PMID 33961781, 35384245]; FLRT1 (BioGRID) [PMID 33961781]; FOXK1 (BioGRID) [PMID 36736316].
DDR1 interacts with FRS2 (HPRD) [PMID 10783152]; FYN (IntAct) [PMID 22057045]; GOPC (IntAct/BioGRID) [PMID 35384245]; GPR83 (BioGRID) [PMID 33961781]; GRB2 (IntAct) [PMID 22057045]; HNRNPL (BioGRID) [PMID 28611215]; HSP90AA1 (BioGRID) [PMID 22939624]; HSP90AB1 (IntAct) [PMID 22939624]; HSPA1A (BioGRID) [PMID 35384245]; HSPA1B (BioGRID) [PMID 35384245]; HSPA7 (BioGRID) [PMID 35384245]; IMMT (IntAct) [PMID 22057045]; INPP5D (IntAct) [PMID 22057045]; INPPL1 (IntAct) [PMID 22057045]; INSRR (BioGRID) [PMID 33961781]; IRS1 (IntAct) [PMID 17721511]; ITCH (IntAct) [PMID 22057045]; ITGB4 (BioGRID) [PMID 35831314]; ITIH2 (BioGRID) [PMID 33961781]; ITM2A (BioGRID) [PMID 33961781]; IZUMO1 (BioGRID) [PMID 33961781]; KCNC3 (BioGRID) [PMID 33961781]; KCNE3 (BioGRID) [PMID 33961781]; KCNE4 (BioGRID) [PMID 33961781]; LSMEM2 (BioGRID) [PMID 33961781].
DDR1 interacts with LYN (IntAct) [PMID 22057045]; MACROH2A1 (IntAct/BioGRID) [PMID 35384245]; MANSC1 (BioGRID) [PMID 33961781]; MAPK6 (IntAct/BioGRID) [PMID 21900206]; MCM4 (BioGRID) [PMID 21398698]; MOV10 (BioGRID) [PMID 22658674]; MRAP2 (BioGRID) [PMID 33961781]; MSMO1 (BioGRID) [PMID 36736316]; MYCT1 (BioGRID) [PMID 33961781]; NAP1L1 (IntAct) [PMID 22057045]; NCK1 (IntAct) [PMID 22057045]; NCK2 (IntAct/HPRD) [PMID 16337946, 22057045]; NF2 (IntAct) [PMID 22057045]; NOLC1 (IntAct) [PMID 22057045]; NOTCH1 (BioGRID) [PMID 21398698]; NT5DC3 (BioGRID) [PMID 35831314]; NT5E (IntAct) [PMID 22057045]; NUDT3 (IntAct/BioGRID) [PMID 21900206]; NXF1 (BioGRID) [PMID 22658674]; OPALIN (BioGRID) [PMID 33961781]; ORC5 (IntAct) [PMID 22057045]; PALLD (IntAct) [PMID 22057045]; PCDHA8 (BioGRID) [PMID 33961781]; PCDHA9 (BioGRID) [PMID 33961781]; PCDHAC1 (BioGRID) [PMID 33961781].
DDR1 interacts with PDXDC1 (IntAct/BioGRID) [PMID 35384245]; PFN1 (IntAct) [PMID 22057045]; PIK3CA (IntAct) [PMID 22057045]; PIK3CB (IntAct) [PMID 22057045]; PIK3CD (IntAct) [PMID 22057045]; PIK3R1 (IntAct/BioGRID) [PMID 22057045, 35384245]; PIK3R2 (IntAct/BioGRID) [PMID 22057045, 35384245]; PIK3R3 (IntAct) [PMID 22057045]; PLCG1 (IntAct/HPRD) [PMID 10783152, 22057045]; PNP (IntAct) [PMID 22057045]; PRKCZ (BioGRID) [PMID 35831314]; PTPN11 (IntAct/HPRD) [PMID 16337946, 22057045]; RAB21 (IntAct/BioGRID) [PMID 35384245]; RAD50 (BioGRID) [PMID 21398698]; RANGAP1 (IntAct) [PMID 22057045]; RASA1 (IntAct) [PMID 22057045]; RELT (BioGRID) [PMID 33961781]; RGS2 (IntAct/BioGRID/HPRD) [PMID 16169070, 21900206]; RIPK1 (BioGRID) [PMID 35831314]; RNF11 (BioGRID) [PMID 33961781]; RNMT (BioGRID) [PMID 35831314]; SEC24A (IntAct/BioGRID) [PMID 35384245]; SEC24B (IntAct/BioGRID) [PMID 35384245]; SGCA (BioGRID) [PMID 33961781]; SHC1 (BIND/IntAct/BioGRID/HPRD) [PMID 9659899, 10783152, 22057045].
DDR1 interacts with SHISA3 (BioGRID) [PMID 33961781]; SHISAL1 (BioGRID) [PMID 33961781]; SLC25A5 (BioGRID) [PMID 36736316]; SLC31A1 (BioGRID) [PMID 33961781]; SMAD3 (BioGRID) [PMID 35831314]; SNAPIN (IntAct/BioGRID/HPRD) [PMID 16169070]; SNRNP40 (IntAct/BioGRID/HPRD) [PMID 16169070]; SPACA1 (BioGRID) [PMID 33961781]; SRC (IntAct) [PMID 22057045]; SRP54 (BioGRID) [PMID 21398698]; STAT1 (IntAct) [PMID 22057045]; STAT3 (IntAct) [PMID 22057045]; STAT5B (IntAct) [PMID 22057045]; SYT11 (BioGRID) [PMID 33961781]; TCAF2 (BioGRID) [PMID 33961781]; TFRC (IntAct) [PMID 22057045]; TGFBR2 (BioGRID) [PMID 33961781]; THY1 (IntAct) [PMID 22057045]; TIGIT (BioGRID) [PMID 33961781]; TLN1 (IntAct) [PMID 22057045]; TM4SF1 (IntAct/BioGRID/HPRD) [PMID 16169070]; TMEM150A (BioGRID) [PMID 33961781]; TMEM200A (BioGRID) [PMID 33961781]; TMEM231 (BioGRID) [PMID 33961781]; TNFRSF10B (IntAct/BioGRID) [PMID 28514442, 33961781].
DDR1 interacts with TNFSF8 (BioGRID) [PMID 33961781]; TRADD (BioGRID) [PMID 35831314]; TRIM67 (BioGRID) [PMID 36215168]; TRIP13 (IntAct) [PMID 22057045]; TSPAN15 (BioGRID) [PMID 33961781]; TSPAN17 (BioGRID) [PMID 33961781]; TSPAN33 (BioGRID) [PMID 33961781]; TTR (IntAct/BioGRID/HPRD) [PMID 16169070]; UBASH3B (IntAct) [PMID 22057045]; UBE2N (IntAct/BioGRID) [PMID 35384245]; UBQLN2 (IntAct/BioGRID) [PMID 32296183]; UPK2 (BioGRID) [PMID 33961781]; VAV2 (IntAct) [PMID 22057045]; VAV3 (IntAct) [PMID 22057045]; VDAC2 (IntAct) [PMID 22057045]; VDAC3 (IntAct) [PMID 22057045]; VIRMA (BioGRID) [PMID 29507755]; VSIG4 (BioGRID) [PMID 33961781]; WWC1 (BioGRID) [PMID 35831314]; WWOX (BioGRID) [PMID 33961781]; YES1 (IntAct) [PMID 22057045]; ZNF326 (IntAct/BioGRID) [PMID 35384245]; ZRANB2 (IntAct) [PMID 22057045].
DDR1 is in a complex with PRKCZ (CORUM) [PMID 18190796]; WWC1 (CORUM) [PMID 18190796].